Transcription factor: Cdk6 (cyclin dependent kinase 6) (part 1 of 3)
Species: Mus musculus
Database: TFLink, small- and large-scale evidence

Targets (10421):
1110004F10Rik, 1500011B03Rik, 1700001O22Rik, 1700003F12Rik, 1700010I14Rik, 1700020L13Rik, 1700056E22Rik, 1700064H15Rik, 1700069L16Rik, 1810010H24Rik, 1810024B03Rik, 1810062G17Rik, 2010109A12Rik, 2010315B03Rik, 2210016L21Rik, 2310009B15Rik, 2310022A10Rik, 2310033P09Rik, 2310057M21Rik, 2310061I04Rik, 2410002F23Rik, 2510039O18Rik, 2610008E11Rik, 2610021A01Rik, 2610318N02Rik,
2700049A03Rik, 2810021J22Rik, 2810408A11Rik, 2900026A02Rik, 3110001I22Rik, 3110070M22Rik, 3300002I08Rik, 4833439L19Rik, 4930404H24Rik, 4930503L19Rik, 4930519G04Rik, 4930519P11Rik, 4930522L14Rik, 4930524J08Rik, 4930550C14Rik, 4930558K02Rik, 4931422A03Rik, 4933406P04Rik, 4933408J17Rik, 4933424G06Rik, 4933427D14Rik, 4933430I17Rik, 6430548M08Rik, 6430550D23Rik, 9130008F23Rik,
9130213A22Rik, 9430015G10Rik, 9430069I07Rik, 9530068E07Rik, A130057D12Rik, A330017A19Rik, A430033K04Rik, A530064D06Rik, A630001G21Rik, A630095N17Rik, A730061H03Rik, A830005F24Rik, A930003A15Rik, A930033H14Rik, AA474408, Aaas, Aacs, Aagab, Aak1, Aamdc, Aamp, Aar2, Aars1, Aars2, Aarsd1,
Aasdh, Aasdhppt, Aatf, Aatk, AB124611, Abca17, Abca2, Abca3, Abca4, Abca7, Abcb10, Abcb1b, Abcb4, Abcb6, Abcb7, Abcb8, Abcb9, Abcc10, Abcc4, Abcc5, Abcd1, Abcd3, Abcd4, Abce1, Abcf1,
Abcf2, Abcf3, Abcg1, Abcg2, Abcg3, Abhd10, Abhd11, Abhd12, Abhd13, Abhd14a, Abhd14b, Abhd15, Abhd16a, Abhd17a, Abhd17b, Abhd17c, Abhd18, Abhd2, Abhd4, Abhd5, Abhd6, Abhd8, Abi1, Abi3, Abitram,
Abl1, Abl2, Ablim1, Ablim2, Abr, Abracl, Abraxas1, Abraxas2, Abt1, Abtb1, Abtb2, Acaa1a, Acaa2, Acaca, Acacb, Acad10, Acad11, Acad12, Acad8, Acad9, Acadl, Acadm, Acads, Acadsb, Acadvl,
Acap2, Acap3, Acat1, Acat2, Acbd3, Acbd4, Acbd5, Acbd6, Acbd7, Accs, Acd, Acer3, Ache, Acin1, Acly, Aco1, Aco2, Acot13, Acot2, Acot7, Acot8, Acot9, Acox1, Acox3, Acp2,
Acp5, Acp6, Acsbg1, Acsf2, Acsf3, Acsl1, Acsl3, Acsl4, Acss1, Acss2, Actb, Actg1, Actl6a, Actn3, Actn4, Actr10, Actr1a, Actr1b, Actr2, Actr3, Actr3b, Actr5, Actr6, Actr8, Acvr1,
Acvr1b, Acvr1c, Acvr2a, Acvr2b, Acy1, Acyp1, Ada, Adam10, Adam11, Adam15, Adam17, Adam19, Adam33, Adam9, Adamts10, Adamts17, Adamts6, Adamtsl2, Adamtsl5, Adap1, Adar, Adarb1, Adat1, Adat3, Adck1,
Adck2, Adck5, Adcy7, Adcy9, Add1, Add3, Adgre5, Adgrl1, Adgrl2, Adh5, Adi1, Adipor1, Adipor2, Adk, Adnp, Adnp2, Ado, Adora2b, Adpgk, Adprh, Adprhl1, Adprm, Adprs, Adra2b, Adrm1,
Adsl, Adss2, Aebp2, Aen, Afap1, Aff1, Aff4, Afg1l, Afg2a, Afg3l1, Afg3l2, Afmid, Afp, Aftph, Aga, Agap3, Agbl3, Agbl5, Agfg1, Agfg2, Aggf1, Agk, Agl, Ago1, Ago2,
Ago3, Ago4, Agpat1, Agpat2, Agpat3, Agpat4, Agpat5, Agps, Agrn, Agtpbp1, Agtrap, Ahctf1, Ahcy, Ahcyl1, Ahcyl2, Ahdc1, Ahi1, Ahrr, Ahsa1, Ahsa2, AI987944, Aida, Aif1, Aifm1, Aig1,
Aim2, Aimp1, Aimp2, Aip, Aipl1, Airim, Ajm1, Ajuba, Ak2, Ak5, Ak6, Ak9, Akap1, Akap10, Akap11, Akap13, Akap7, Akap8, Akap8l, Akap9, Akip1, Akirin1, Akirin2, Akna, Akr1a1,
Akr1b1, Akr1b10, Akr1e1, Akr7a5, Akt1, Akt1s1, Akt2, Akt3, Aktip, Alad, Alas1, Alcam, Aldh16a1, Aldh18a1, Aldh1b1, Aldh1l2, Aldh2, Aldh3a2, Aldh4a1, Aldh6a1, Aldh7a1, Aldh8a1, Aldh9a1, Aldoa, Alg1,
Alg10, Alg11, Alg12, Alg13, Alg14, Alg2, Alg3, Alg5, Alg6, Alg8, Alg9, Alk, Alkbh1, Alkbh2, Alkbh3, Alkbh4, Alkbh5, Alkbh6, Alkbh7, Alkbh8, Alms1, Alox5ap, Aloxe3, Alpi, Alpl,
Als2, Alyref, Alyref2, Amacr, Ambra1, Amd1, Amdhd1, Amdhd2, Amer1, Amfr, Amigo2, Amigo3, Ammecr1, Ammecr1l, Amn1, Amot, Ampd2, Amz1, Amz2, Anapc1, Anapc10, Anapc11, Anapc13, Anapc15, Anapc16,
Anapc2, Anapc4, Anapc5, Anapc7, Ang, Angel1, Angel2, Angptl4, Ank2, Ankfy1, Ankhd1, Ankib1, Ankle1, Ankle2, Ankmy2, Ankra2, Ankrd10, Ankrd12, Ankrd13a, Ankrd13c, Ankrd13d, Ankrd16, Ankrd17, Ankrd2, Ankrd24,
Ankrd26, Ankrd27, Ankrd28, Ankrd33b, Ankrd35, Ankrd37, Ankrd39, Ankrd40, Ankrd42, Ankrd44, Ankrd46, Ankrd50, Ankrd52, Ankrd54, Ankrd6, Ankrd60, Ankrd9, Anks1, Anks3, Ankzf1, Anln, Ano10, Ano6, Ano8, Anp32a,
Anp32b, Anp32e, Antkmt, Antxr2, Anxa11, Anxa4, Anxa5, Anxa6, Anxa7, Ap1ar, Ap1b1, Ap1g1, Ap1g2, Ap1m1, Ap1s1, Ap1s2, Ap1s3, Ap2a1, Ap2a2, Ap2b1, Ap2m1, Ap2s1, Ap3b1, Ap3d1, Ap3m1,
Ap3m2, Ap3s1, Ap3s2, Ap4b1, Ap4e1, Ap4m1, Ap5b1, Ap5m1, Ap5s1, Ap5z1, Apaf1, Apba1, Apba3, Apbb1, Apbb1ip, Apbb2, Apbb3, Apc, Apeh, Apex1, Apex2, Aph1a, Aph1b, Aph1c, Api5,
Apip, Aplf, Aplp2, Apmap, Apobec1, Apobec3, Apol10b, Apold1, Apoo, Apool, Appbp2, Appl1, Aprt, Aptx, Aqp11, Aqr, Araf, Arap1, Arap2, Arb2a, Arcn1, Areg, Arel1, Arf1, Arf2,
Arf3, Arf4, Arf5, Arf6, Arfgap1, Arfgap2, Arfgap3, Arfgef1, Arfgef2, Arfip1, Arfip2, Arfrp1, Arglu1, Arhgap1, Arhgap10, Arhgap11a, Arhgap12, Arhgap15, Arhgap17, Arhgap18, Arhgap19, Arhgap21, Arhgap22, Arhgap23, Arhgap24,
Arhgap25, Arhgap26, Arhgap27, Arhgap30, Arhgap31, Arhgap33, Arhgap35, Arhgap39, Arhgap4, Arhgap42, Arhgap45, Arhgap6, Arhgap9, Arhgdia, Arhgdib, Arhgef1, Arhgef10l, Arhgef11, Arhgef12, Arhgef16, Arhgef17, Arhgef19, Arhgef2, Arhgef3, Arhgef39,
Arhgef40, Arhgef6, Arhgef7, Arhgef9, Arid1a, Arid1b, Arid2, Arid3a, Arid3b, Arid4a, Arid4b, Arid5a, Arih1, Arih2, Ark2n, Arl1, Arl10, Arl11, Arl13b, Arl14ep, Arl15, Arl16, Arl2, Arl2bp, Arl3,
Arl4a, Arl4c, Arl4d, Arl5a, Arl5b, Arl5c, Arl6, Arl6ip1, Arl6ip4, Arl6ip5, Arl6ip6, Arl8a, Arl8b, Armc1, Armc10, Armc5, Armc6, Armc7, Armc8, Armc9, Armcx1, Armcx3, Armcx4, Armcx5, Armcx6,
Armh1, Armh3, Arnt, Arpc1a, Arpc1b, Arpc2, Arpc3, Arpc4, Arpc5, Arpc5l, Arpp19, Arrb1, Arrb2, Arrdc1, Arrdc2, Arrdc3, Arsa, Arsb, Arsg, Arsk, Art5, Arv1, Arvcf, Asah1, Asap1,
Asap2, Asap3, Asb1, Asb13, Asb15, Asb2, Asb3, Asb4, Asb6, Asb7, Asb8, Ascc1, Ascc2, Ascc3, Ascl4, Asf1a, Asf1b, Asgr1, Ash1l, Ash2l, Asic3, Asl, Asns, Asnsd1, Asph,
Asphd1, Aspm, Aspscr1, Asrgl1, Ass1, Aste1, Astl, Asxl1, Asxl2, Atad1, Atad2, Atad2b, Atad3a, Atad5, Atat1, Ate1, Atf1, Atf2, Atf4, Atf5, Atf6, Atf6b, Atf7, Atf7ip, Atg10,
Atg101, Atg12, Atg13, Atg14, Atg16l1, Atg16l2, Atg2a, Atg2b, Atg3, Atg4a, Atg4b, Atg4d, Atg5, Atg7, Atg9a, Atg9b, Atic, Atl1, Atl2, Atl3, Atm, Atmin, Atn1, Atosa, Atosb,
Atox1, Atp10a, Atp10d, Atp11b, Atp11c, Atp13a1, Atp13a2, Atp13a3, Atp1a1, Atp1a2, Atp1b1, Atp1b2, Atp1b3, Atp23, Atp2a2, Atp2a3, Atp2b1, Atp2b2, Atp2b4, Atp2c1, Atp4a, Atp5f1a, Atp5f1b, Atp5f1c, Atp5f1d,
Atp5f1e, Atp5if1, Atp5mc1, Atp5mc2, Atp5mc3, Atp5me, Atp5mf, Atp5mj, Atp5mk, Atp5pb, Atp5pd, Atp5pf, Atp5po, Atp6ap1, Atp6ap2, Atp6v0a1, Atp6v0a2, Atp6v0a4, Atp6v0b, Atp6v0c, Atp6v0d1, Atp6v0e, Atp6v1a, Atp6v1b2, Atp6v1c1,
Atp6v1d, Atp6v1e1, Atp6v1f, Atp6v1g1, Atp6v1g2, Atp6v1h, Atp7a, Atp7b, Atp8a1, Atp8b2, Atp8b3, Atp8b4, Atp9b, Atpaf1, Atpaf2, Atpsckmt, Atr, Atraid, Atrip, Atrn, Atrnl1, Atrx, Atxn10, Atxn1l, Atxn2,
Atxn2l, Atxn3, Atxn7, Atxn7l1, Atxn7l2, Atxn7l3, Atxn7l3b, AU040320, AU041133, Auh, Aunip, Aup1, Aurka, Aurkaip1, Aurkb, Avil, Avl9, Avpi1, AW554918, Axdnd1, Axin1, Axin2, AY074887, Azi2, Azin1,
Azin2, B230307C23Rik, B2m, B3galnt2, B3galt4, B3galt5, B3galt6, B3gat3, B3glct, B3gnt2, B3gnt3, B3gnt5, B3gnt7, B3gnt8, B3gnt9, B4galnt1, B4galt1, B4galt3, B4galt4, B4galt5, B4galt7, B4gat1, B930094E09Rik, B9d1, B9d2,
Babam1, Babam2, Bacc1, Bach1, Bach2, Bad, Bag1, Bag2, Bag4, Bag5, Bag6, Bahcc1, Bahd1, Baiap2, Bak1, Bambi, Banf1, Bank1, Banp, Bap1, Bard1, Batf, Batf2, Batf3, Bax,
Baz1a, Baz1b, Baz2a, Baz2b, Bbc3, Bbip1, Bbof1, Bbs1, Bbs10, Bbs12, Bbs4, Bbs5, Bbs7, Bbs9, Bbx, BC024978, BC025920, BC034090, BC035044, BC049762, Bcap29, Bcap31, Bcar3, Bcas2, Bcas3,
Bcat2, Bccip, Bcdin3d, Bche, Bckdha, Bckdhb, Bckdk, Bcl10, Bcl2, Bcl2l1, Bcl2l11, Bcl2l12, Bcl2l13, Bcl3, Bcl6, Bcl6b, Bcl7a, Bcl7b, Bcl7c, Bcl9, Bclaf1, Bclaf3, Bcorl1, Bcr, Bcs1l,
Bdh1, Bdh2, Bdp1, Becn1, Begain, Bend3, Bend6, Best1, Bet1, Bet1l, Bfar, Bfsp2, Bglap3, Bhlha15, Bhlhb9, Bhlhe40, Bhlhe41, Bicd1, Bicd2, Bicdl1, Bid, Bin2, Bin3, Birc2, Birc3,
Birc5, Birc6, Bivm, Blcap, Blk, Blm, Blmh, Blnk, Bloc1s1, Bloc1s2, Bloc1s3, Bloc1s4, Bloc1s5, Bloc1s6, Bltp1, Bltp3a, Bltp3b, Blvra, Blvrb, Blzf1, Bmal1, Bmf, Bmi1, Bmp2k, Bmp8a,
Bmpr1a, Bmpr2, Bms1, Bmyc, Bnip1, Bnip2, Bnip3, Bnip3l, Bod1, Bod1l, Bola1, Bola2, Bola3, Bop1, Bora, Borcs5, Borcs6, Borcs7, Borcs8, Bpgm, Bphl, Bpifb4, Bpnt1, Bpnt2, Bptf,
Braf, Brap, Brat1, Brca1, Brca2, Brcc3, Brd1, Brd10, Brd2, Brd3, Brd4, Brd7, Brd8, Brd9, Brdt, Brf1, Brf2, Bri3, Bri3bp, Brip1, Brix1, Brk1, Brme1, Brms1, Brms1l,
Brox, Brpf1, Brpf3, Brwd3, Bscl2, Bsdc1, Bsg, Bsnd, Bst1, Bst2, Btaf1, Btbd1, Btbd10, Btbd19, Btbd2, Btbd7, Btbd8, Btbd9, Btf3, Btf3l4, Btg1, Btg2, Btg3, Btk, Btla,
Btn1a1, Btnl10, Btrc, Bub1, Bub1b, Bub3, Bud13, Bud23, Bud31, Bysl, Bzw1, Bzw2, C1d, C1galt1, C1galt1c1, C1qbp, C1ql4, C1qtnf1, C1ra, C1rb, C1rl, C2, C2cd2, C2cd2l, C2cd3,
C2cd5, C3, C5ar2, C8g, Ca12, Ca13, Ca2, Ca5a, Ca7, Ca9, Caap1, Cab39, Cab39l, Cabin1, Cables2, Cabp1, Cabs1, Cabyr, Cacfd1, Cacna1b, Cacna1e, Cacna1h, Cacna1i, Cacna1s, Cacnb2,
Cacnb3, Cacng2, Cacng3, Cactin, Cacul1, Cacybp, Cad, Cadm4, Cage1, Calcoco1, Calcrl, Calhm5, Calm1, Calm2, Calm3, Calr, Calr3, Calu, Camk1d, Camk1g, Camk2b, Camk2d, Camk2g, Camk2n2, Camkk2,
Camkmt, Caml, Camsap1, Camsap2, Camta1, Camta2, Cand1, Cant1, Canx, Cap1, Capn1, Capn10, Capn15, Capn5, Capn7, Capns1, Caprin1, Caprin2, Capza1, Capza2, Capzb, Card19, Card6, Carf, Carhsp1,
Carinh, Carm1, Carnmt1, Cars1, Cars2, Casc3, Casd1, Cask, Caskin2, Casp2, Casp3, Casp6, Casp8, Casp8ap2, Casp9, Cast, Castor1, Castor2, Casz1, Cat, Catip, Catsper2, Catsperd, Catspere2, Catsperg1,
Cbarp, Cbfa2t2, Cbfa2t3, Cbfb, Cbl, Cblb, Cblc, Cbll1, Cbln2, Cbln3, Cbr1, Cbr3, Cbr4, Cbx1, Cbx2, Cbx4, Cbx5, Cbx6, Cbx7, Cbx8, Cby1, Cc2d1a, Cc2d1b, Ccar1, Ccar2,
Ccdc107, Ccdc112, Ccdc117, Ccdc12, Ccdc124, Ccdc125, Ccdc126, Ccdc127, Ccdc13, Ccdc134, Ccdc137, Ccdc138, Ccdc14, Ccdc146, Ccdc148, Ccdc15, Ccdc150, Ccdc157, Ccdc159, Ccdc163, Ccdc167, Ccdc17, Ccdc171, Ccdc174, Ccdc18,
Ccdc181, Ccdc184, Ccdc186, Ccdc191, Ccdc192, Ccdc25, Ccdc28a, Ccdc28b, Ccdc30, Ccdc32, Ccdc34, Ccdc38, Ccdc40, Ccdc42, Ccdc43, Ccdc47, Ccdc50, Ccdc51, Ccdc57, Ccdc59, Ccdc6, Ccdc61, Ccdc62, Ccdc66, Ccdc69,
Ccdc71, Ccdc71l, Ccdc73, Ccdc74a, Ccdc77, Ccdc78, Ccdc82, Ccdc83, Ccdc85b, Ccdc85c, Ccdc86, Ccdc87, Ccdc88a, Ccdc88b, Ccdc88c, Ccdc9, Ccdc92, Ccdc93, Ccdc97, Ccdc9b, Cchcr1, Ccin, Ccl2, Ccl25, Ccl9,
Ccm2, Ccn4, Ccna2, Ccnb1, Ccnb2, Ccnc, Ccnd1, Ccnd2, Ccnd3, Ccndbp1, Ccne1, Ccne2, Ccnf, Ccng1, Ccng2, Ccnh, Ccni, Ccnj, Ccnk, Ccnl1, Ccnl2, Ccno, Ccnq, Ccnt1, Ccnt2,
Ccny, Ccnyl1, Ccp110, Ccpg1, Ccr1, Ccr2, Ccr5, Ccr6, Ccr7, Ccs, Ccsap, Ccser2, Cct2, Cct3, Cct4, Cct5, Cct6b, Cct7, Cct8, Ccz1, Cd151, Cd164, Cd180, Cd19, Cd1d1,
Cd2, Cd22, Cd274, Cd276, Cd28, Cd2ap, Cd2bp2, Cd300lf, Cd320, Cd33, Cd36, Cd37, Cd40, Cd44, Cd47, Cd48, Cd5, Cd52, Cd53, Cd55, Cd68, Cd69, Cd72, Cd74, Cd79a,
Cd79b, Cd81, Cd82, Cd93, Cd99l2, Cdadc1, Cdan1, Cdc123, Cdc14a, Cdc14b, Cdc16, Cdc20, Cdc20b, Cdc23, Cdc25a, Cdc25b, Cdc25c, Cdc26, Cdc27, Cdc34, Cdc37, Cdc37l1, Cdc40, Cdc42, Cdc42ep2,
Cdc42ep3, Cdc42se1, Cdc42se2, Cdc45, Cdc50a, Cdc5l, Cdc6, Cdc7, Cdc73, Cdca2, Cdca3, Cdca4, Cdca5, Cdca7, Cdca8, Cdcp2, Cdh10, Cdh15, Cdh17, Cdh23, Cdh24, Cdhr2, Cdhr4, Cdin1, Cdip1,
Cdipt, Cdiptos, Cdk1, Cdk10, Cdk11b, Cdk12, Cdk13, Cdk16, Cdk17, Cdk18, Cdk19, Cdk2, Cdk2ap1, Cdk2ap2, Cdk4, Cdk5, Cdk5r1, Cdk5r2, Cdk5rap1, Cdk5rap2, Cdk5rap3, Cdk6, Cdk7, Cdk8, Cdk9,
Cdkal1, Cdkl1, Cdkl2, Cdkl3, Cdkl4, Cdkl5, Cdkn1a, Cdkn1b, Cdkn2a, Cdkn2aip, Cdkn2b, Cdkn2c, Cdkn2d, Cdkn3, Cdnf, Cdon, Cdpf1, Cdr2, Cds2, Cdt1, Cdv3, Cdyl, Ceacam1, Ceacam2, Ceacam9,
Cebpb, Cebpg, Cebpz, Cebpzos, Cecr2, Celf1, Celf2, Celf5, Celsr1, Cemip, Cemip2, Cenatac, Cenpa, Cenpb, Cenpc1, Cenpe, Cenpf, Cenph, Cenpi, Cenpk, Cenpl, Cenpn, Cenpo, Cenpp, Cenpq,
Cenps, Cenpt, Cenpu, Cenpv, Cenpw, Cenpx, Cep104, Cep112, Cep120, Cep128, Cep131, Cep135, Cep152, Cep162, Cep164, Cep170, Cep19, Cep192, Cep20, Cep250, Cep290, Cep295, Cep350, Cep41, Cep44,
Cep55, Cep57, Cep57l1, Cep63, Cep68, Cep70, Cep72, Cep76, Cep78, Cep83, Cep85, Cep85l, Cep89, Cep95, Cep97, Cept1, Cercam, Cerk, Cers1, Cers2, Cers4, Cers5, Cert1, Ces1c, Cetn2,
Cetn3, Cetn4, Cfap119, Cfap126, Cfap157, Cfap184, Cfap20, Cfap206, Cfap210, Cfap298, Cfap299, Cfap36, Cfap410, Cfap45, Cfap46, Cfap52, Cfap53, Cfap54, Cfap57, Cfap58, Cfap61, Cfap77, Cfap97, Cfap97d1, Cfdp1,
Cfi, Cfl1, Cflar, Cfp, Cggbp1, Cgrrf1, Chac1, Chadl, Chaf1a, Chaf1b, Champ1, Chchd1, Chchd2, Chchd2l2, Chchd3, Chchd4, Chchd6, Chchd7, Chd1, Chd1l, Chd2, Chd4, Chd6, Chd7, Chd8,
Chd9, Chek1, Chek2, Cherp, Chfr, Chic2, Chid1, Chit1, Chka, Chkb, Chm, Chmp1a, Chmp1b2, Chmp2a, Chmp2b, Chmp3, Chmp4b, Chmp5, Chmp6, Chmp7, Chordc1, Chp1, Chpf, Chpf2, Chrac1,
Chrdl2, Chrm5, Chrna9, Chrnb2, Chst10, Chst12, Chst15, Chst3, Chst8, Chsy1, Chtf18, Chtf8, Chtop, Chuk, Churc1, Ciao1, Ciao2a, Ciao2b, Ciao3, Ciapin1, Ciart, Cib1, Cib2, Cibar2, Cic,
Cideb, Ciita, Cilk1, Cilp2, Cimap1a, Cimip5, Cinp, Cip2a, Cipc, Cirbp, Cirsr, Cisd1, Cisd2, Cisd3, Cish, Cit, Cited1, Cited2, Ciz1, Ckap2l, Ckap5, Cklf, Ckmt1, Cks1b, Cks1brt,
Cks2, Clasp1, Clasrp, Clba1, Clcc1, Clcn2, Clcn3, Clcn4, Clcn5, Clcn6, Clcn7, Cldn10, Cldn12, Cldn34c1, Cldn9, Cldnd1, Clec16a, Clec1b, Clec2d, Clec2h, Clec2i, Clec2m, Clec4a1, Clec4a3, Clec4g,
Clgn, Clhc1, Clic1, Clic4, Clic5, Clint1, Clip1, Clip2, Clk1, Clk2, Clk3, Clk4, Cln3, Cln5, Cln6, Clns1a, Clock, Clp1, Clpb, Clpp, Clptm1, Clptm1l, Clpx, Clspn, Clta,
Cltb, Cltc, Cluh, Clybl, Cmah, Cmas, Cmc1, Cmc2, Cmc4, Cmip, Cmpk1, Cmpk2, Cmss1, Cmtm3, Cmtm6, Cmtm7, Cmtm8, Cmtr1, Cmtr2, Cnbd2, Cnbp, Cndp2, Cnep1r1, Cngb1, Cnih1,
Cnih2, Cnih4, Cnksr3, Cnn3, Cnnm2, Cnnm3, Cnnm4, Cnot1, Cnot10, Cnot11, Cnot12, Cnot2, Cnot3, Cnot4, Cnot6, Cnot6l, Cnot7, Cnot8, Cnot9, Cnp, Cnppd1, Cnpy1, Cnpy2, Cnpy3, Cnpy4,
Cnr2, Cnrip1, Cnst, Cntd1, Cntln, Cntn2, Cntn4, Cntnap1, Cntnap5b, Cntnap5c, Cntrl, Cntrob, Coa3, Coa4, Coa5, Coa6, Coa7, Coa8, Coasy, Cobll1, Cog1, Cog2, Cog3, Cog4, Cog5,
Cog6, Cog7, Cog8, Coil, Col11a2, Col15a1, Col1a1, Col23a1, Col26a1, Col27a1, Col7a1, Col9a2, Colgalt1, Commd1, Commd10, Commd1b, Commd2, Commd3, Commd4, Commd5, Commd6, Commd7, Commd8, Commd9, Comt,
Comtd1, Cop1, Copa, Copb1, Copb2, Cope, Copg1, Copg2, Cops2, Cops3, Cops4, Cops6, Cops7a, Cops7b, Cops8, Cops9, Copz1, Coq10b, Coq2, Coq3, Coq4, Coq5, Coq6, Coq7, Coq8a,
Coq8b, Coq9, Coro1a, Coro1b, Coro1c, Coro2a, Coro2b, Coro6, Coro7, Cotl1, Cox10, Cox11, Cox14, Cox15, Cox16, Cox17, Cox18, Cox19, Cox20, Cox4i1, Cox5a, Cox5b, Cox5b-ps, Cox6a1, Cox6b1,
Cox6c, Cox7a1, Cox7a2, Cox7a2l, Cox7b, Cox7c, Cox8a, Coxfa4, Coxfa4l3, Cpap, Cpd, Cpeb2, Cpeb3, Cped1, Cplane1, Cplane2, Cplx2, Cplx3, Cpm, Cpne1, Cpne2, Cpne3, Cpne4, Cpox, Cpped1,
Cpq, Cpsf1, Cpsf2, Cpsf3, Cpsf4, Cpsf6, Cpsf7, Cpt1a, Cpt2, Cptp, Cr1l, Cr2, Cracdl, Cracr2a, Cradd, Cramp1, Crat, Crbn, Crcp, Creb1, Creb3, Creb3l2, Creb5, Crebl2, Crebrf,
Crebzf, Creg1, Creld1, Creld2, Crem, Crip1, Cript, Crisp1, Crisp3, Crk, Crkl, Crlf2, Crlf3, Crls1, Crnkl1, Crocc, Crot, Crtap, Crtc1, Crtc2, Crtc3, Crxos, Cry1, Cry2, Crybg2,
Crygn, Cryl1, Cryz, Cryzl1, Cs, Csde1, Cse1l, Csf1, Csf2rb, Csf2rb2, Csgalnact1, Csgalnact2, Csk, Csmd3, Csnk1a1, Csnk1d, Csnk1e, Csnk1g1, Csnk1g2, Csnk1g3, Csnk2a1, Csnk2a2, Csnk2b, Cspp1, Csrnp2,
Csrp1, Csrp2, Cst3, Cst7, Cstb, Cstdc2, Cstf1, Cstf2, Cstf2t, Cstf3, Ctbp1, Ctbp2, Ctbs, Ctc1, Ctcf, Ctdnep1, Ctdp1, Ctdsp1, Ctdsp2, Ctdspl, Ctdspl2, Cth, Ctla2a, Ctla2b, Ctnna1,
Ctnna3, Ctnnal1, Ctnnb1, Ctnnbip1, Ctnnbl1, Ctnnd1, Ctns, Ctps1, Ctr9, Ctsa, Ctsb, Ctsc, Ctsd, Ctse, Ctsh, Ctsl, Ctso, Ctss, Ctsz, Cttnbp2nl, Ctu1, Ctu2, Ctxn1, Ctxn3, Cuedc1,
Cuedc2, Cul1, Cul2, Cul3, Cul4a, Cul4b, Cul5, Cul7, Cul9, Cuta, Cutc, Cux1, Cwc15, Cwc25, Cwc27, Cwf19l1, Cwf19l2, Cxcl5, Cxcr3, Cxcr4, Cxcr5, Cxxc1, Cxxc5, Cyb561a3, Cyb561d1,
Cyb561d2, Cyb5a, Cyb5b, Cyb5d1, Cyb5d2, Cyb5r1, Cyb5r3, Cyb5r4, Cyb5rl, Cyba, Cybb, Cybc1, Cyc1, Cycs, Cyfip1, Cyfip2, Cyhr1, Cyld, Cyp11a1, Cyp1b1, Cyp20a1, Cyp2d22, Cyp2u1, Cyp2w1, Cyp39a1,
Cyp4f13, Cyp4f16, Cyp4f18, Cyp51, Cyren, Cyria, Cyrib, Cysrt1, Cystm1, Cyth1, Cyth2, Cyth3, Cyth4, Cytip, Czib, D16Ertd472e, D17H6S53E, D2hgdh, D3Ertd751e, D5Ertd579e, D630036H23Rik, D630045J12Rik, D8Ertd738e, D930020B18Rik, D930048N14Rik,
Daam1, Dab2ip, Dact3, Dad1, Dag1, Daglb, Dalrd3, Dap, Dap3, Dapk2, Dapk3, Dapp1, Dars1, Dars2, Daxx, Dazap1, Dazap2, Dbf4, Dbi, Dbil5, Dbndd2, Dbnl, Dbp, Dbr1, Dbt,
Dcaf1, Dcaf10, Dcaf11, Dcaf12, Dcaf13, Dcaf15, Dcaf17, Dcaf4, Dcaf5, Dcaf6, Dcaf7, Dcaf8, Dcakd, Dcbld1, Dcbld2, Dck, Dclk2, Dclre1a, Dclre1b, Dclre1c, Dcp1a, Dcp1b, Dcp2, Dcph1, Dcps,
Dcst1, Dctd, Dctn1, Dctn2, Dctn3, Dctn4, Dctn5, Dctn6, Dctpp1, Dcun1d1, Dcun1d2, Dcun1d3, Dcun1d4, Dcun1d5, Dcxr, Dda1, Ddah2, Ddb1, Ddb2, Ddhd1, Ddhd2, Ddi2, Ddias, Ddit3, Ddit4,
Ddn, Ddo, Ddost, Ddrgk1, Ddt, Ddx1, Ddx10, Ddx11, Ddx17, Ddx18, Ddx19b, Ddx20, Ddx21, Ddx23, Ddx24, Ddx25, Ddx27, Ddx31, Ddx39a, Ddx39b, Ddx3x, Ddx3y, Ddx41, Ddx42, Ddx46,
Ddx47, Ddx49, Ddx50, Ddx51, Ddx52, Ddx54, Ddx55, Ddx56, Ddx59, Ddx6, Deaf1, Decr1, Decr2, Dedd, Dedd2, Def6, Def8, Degs1, Dek, Dele1, Dennd10, Dennd11, Dennd1a, Dennd1b, Dennd1c,
Dennd2b, Dennd2d, Dennd3, Dennd4a, Dennd4b, Dennd4c, Dennd5a, Dennd5b, Dennd6a, Dennd6b, Denr, Depdc1a, Depdc1b, Depdc5, Depdc7, Deptor, Dera, Derl1, Derl2, Derl3, Derpc, Desi1, Desi2, Det1, Dexi,
Dffa, Dffb, Dgat1, Dgat2, Dgcr2, Dgcr6, Dgcr8, Dgka, Dgkd, Dgke, Dgkg, Dgkq, Dgkz, Dglucy, Dguok, Dhcr24, Dhcr7, Dhdds, Dhfr, Dhodh, Dhps, Dhrs1, Dhrs11, Dhrs13, Dhrs3,
Dhrs4, Dhrs7, Dhrs7b, Dhx15, Dhx16, Dhx29, Dhx30, Dhx32, Dhx33, Dhx34, Dhx35, Dhx36, Dhx37, Dhx38, Dhx40, Dhx57, Dhx58, Dhx8, Dhx9, Diablo, Diaph1, Diaph2, Diaph3, Dicer1, Dido1,
Dimt1, Dip2a, Dip2b, Dip2c, Dipk1a, Dipk2a, Dis3, Dis3l, Dis3l2, Disp1, Disp2, Dixdc1, Dkc1, Dlat, Dld, Dlec1, Dlg1, Dlg3, Dlgap4, Dlgap5, Dll1, Dll4, Dlst, Dlx1, Dlx2,
Dmac1, Dmac2, Dmac2l, Dmap1, Dmpk, Dmtf1, Dmwd, Dmxl1, Dmxl2, Dna2, Dnaaf1, Dnaaf10, Dnaaf19, Dnaaf5, Dnaaf8, Dnah1, Dnah17, Dnah7a, Dnai1, Dnai3, Dnai4, Dnai7, Dnaja1, Dnaja2, Dnaja3,
Dnajb1, Dnajb11, Dnajb12, Dnajb14, Dnajb2, Dnajb4, Dnajb5, Dnajb6, Dnajb9, Dnajc1, Dnajc11, Dnajc12, Dnajc13, Dnajc14, Dnajc15, Dnajc16, Dnajc17, Dnajc18, Dnajc19, Dnajc2, Dnajc21, Dnajc22, Dnajc24, Dnajc25, Dnajc27,
Dnajc28, Dnajc3, Dnajc30, Dnajc4, Dnajc5, Dnajc5b, Dnajc5g, Dnajc7, Dnajc8, Dnajc9, Dnal1, Dnal4, Dnali1, Dnase1l1, Dnase2a, Dnhd1, Dnlz, Dnm1, Dnm1l, Dnm2, Dnm3, Dnmt1, Dnmt3a, Dnmt3b, Dnpep,
Dnph1, Dnttip1, Dnttip2, Dock10, Dock11, Dock2, Dock4, Dock6, Dock8, Dock9, Dohh, Dok1, Dok3, Dok4, Dok7, Dolk, Dolpp1, Donson, Dop1a, Dop1b, Dot1l, Dpagt1, Dpcd, Dpep2, Dpf1,
Dpf2, Dpf3, Dph1, Dph2, Dph3, Dph5, Dph7, Dpm1, Dpm2, Dpm3, Dpp3, Dpp4, Dpp7, Dpp8, Dpp9, Dpy19l1, Dpy19l3, Dpy19l4, Dpy30, Dpysl2, Dqx1, Dr1, Dram1, Dram2, Drap1,
Drc10, Drc12, Drc2, Drc3, Drc4, Drc7, Drc8, Drg1, Drg2, Drosha, Dscc1, Dsn1, Dst, Dstn, Dstyk, Dtd1, Dtd2, Dtl, Dtnb, Dtnbp1, Dtwd1, Dtwd2, Dtx1, Dtx2, Dtx3l,
Dtx4, Dtymk, Dus1l, Dus2, Dus4l, Dusp1, Dusp10, Dusp11, Dusp12, Dusp13, Dusp14, Dusp15, Dusp16, Dusp18, Dusp19, Dusp2, Dusp22, Dusp23, Dusp28, Dusp3, Dusp5, Dusp6, Dusp7, Dusp8, Dut,
Dvl1, Dvl2, Dvl3, Dxo, Dym, Dync1h1, Dync1i2, Dync1li1, Dync2h1, Dync2i1, Dynll1, Dynll2, Dynlrb1, Dynlt1, Dynlt2b, Dynlt4, Dyrk1a, Dyrk1b, Dyrk2, Dyrk3, Dyrk4, Dzank1, Dzip1, Dzip3, E030030I06Rik,
E130116L18Rik, E130208F15Rik, E2f1, E2f2, E2f3, E2f4, E2f5, E2f7, E2f8, E4f1, Eaf1, Eaf2, Eapp, Ears2, Ebag9, Ebf1, Ebna1bp2, Ebp, Ebpl, Ecd, Ece1, Ece2, Ech1, Echdc1, Echdc3,
Echs1, Eci2, Ecpas, Ecsit, Ect2, Ect2l, Edaradd, Edc3, Edc4, Edem1, Edem2, Edem3, Edf1, Edn1, Edrf1, Eea1, Eed, Eef1a1, Eef1akmt1, Eef1akmt2, Eef1akmt3, Eef1akmt4, Eef1b2, Eef1d, Eef1e1,
Eef1g, Eef2, Eef2k, Eef2kmt, Eefsec, Eeig1, Eeig2, Eepd1, Efcab11, Efcab14, Efcab7, Efcab9, Efhd1, Efhd2, Efl1, Efna1, Efna3, Efr3a, Efr3b, Eftud2, Egf, Egfl6, Egln1, Egln2, Egr1,
Egr2, Ehbp1l1, Ehd1, Ehd2, Ehd4, Ehhadh, Ehmt1, Ehmt2, Ei24, Eid1, Eid2b, Eif1, Eif1a, Eif1ad, Eif1ax, Eif1b, Eif2a, Eif2ak1, Eif2ak2, Eif2ak3, Eif2ak4, Eif2b1, Eif2b2, Eif2b3, Eif2b4,
Eif2b5, Eif2d, Eif2s1, Eif2s2, Eif2s3x, Eif3a, Eif3b, Eif3c, Eif3d, Eif3e, Eif3f, Eif3g, Eif3h, Eif3i, Eif3j1, Eif3k, Eif3l, Eif3m, Eif4a1, Eif4a2, Eif4a3, Eif4b, Eif4e, Eif4e2, Eif4e3,
Eif4ebp1, Eif4ebp2, Eif4enif1, Eif4g1, Eif4g2, Eif4g3, Eif4h, Eif5, Eif5a, Eif5a2, Eif5b, Eif6, Eipr1, Elac1, Elac2, Elavl1, Elf1, Elf2, Elf3, Elf4, Elf5, Elk1, Elk4, Ell, Ell2,
Ell3, Elmo1, Elmo2, Elmod2, Elmod3, Eln, Eloa, Elob, Eloc, Elof1, Elovl1, Elovl3, Elovl4, Elovl5, Elovl6, Elovl7, Elp1, Elp2, Elp3, Elp4, Elp5, Elp6, Emc1, Emc10, Emc2,
Emc3, Emc4, Emc6, Emc7, Emc8, Emc9, Emd, Eme1, Eme2, Emg1, Emid1, Eml2, Eml4, Eml6, Emp3, Emsy, Enc1, Endou, Endov, Eng, Engase, Enkd1, Enkur, Eno1, Enoph1,
Enox2, Enpep, Enpp4, Ensa, Entpd1, Entpd5, Entpd6, Entpd7, Entr1, Eny2, Eogt, Ep300, Ep400, Epas1, Epb41, Epb41l2, Epb41l4b, Epb41l5, Epc1, Epc2, Epdr1, Epg5, Epha5, Ephb1, Ephb6,
Ephx1, Epm2aip1, Epn1, Epo, Eprs1, Eps15, Eps15l1, Eps8, Epsti1, Eral1, Erap1, Erbb3, Erbin, Erc1, Ercc1, Ercc2, Ercc3, Ercc4, Ercc5, Ercc6, Ercc6l, Ercc6l2, Ercc8, Erfe, Erg,
Erg28, Ergic1, Ergic2, Ergic3, Erh, Eri1, Eri2, Eri3, Erich1, Erlec1, Erlin1, Erlin2, Ermp1, Ern1, Ero1a, Ero1b, Erp29, Erp44, Esco1, Esco2, Esd, Esf1, Espl1, Espn, Esr1,
Esr2, Esrp1, Esrra, Ess2, Esyt1, Esyt2, Etaa1, Etf1, Etfa, Etfb, Etfbkmt, Etfdh, Etfrf1, Etnk1, Ets1, Ets2, Etv1, Etv3, Etv4, Etv5, Etv6, Evi2a, Evi2b, Evi5l, Evl,
Evpl, Ewsr1, Exd1, Exd2, Exo1, Exo5, Exoc1, Exoc2, Exoc3, Exoc4, Exoc5, Exoc6, Exoc6b, Exoc7, Exoc8, Exog, Exosc1, Exosc10, Exosc2, Exosc3, Exosc4, Exosc5, Exosc7, Exosc8, Exosc9,
Ext1, Ext2, Extl2, Extl3, Eya2, Eya3, Ezh1, Ezh2, Ezr, F2r, F8, F8a, Fa2h, Faap100, Faap20, Faap24, Fabp12, Fabp5, Fadd, Fads1, Fads2, Fads6, Faf1, Faf2, Fahd1,
Fahd2a, Faim, Fam107b, Fam110a, Fam111a, Fam114a1, Fam114a2, Fam117a, Fam117b, Fam120a, Fam120b, Fam120c, Fam124b, Fam131b, Fam133b, Fam13a, Fam13b, Fam149b, Fam151b, Fam161a, Fam161b, Fam162a, Fam167a, Fam167b, Fam168a,
Fam168b, Fam171b, Fam174a, Fam185a, Fam193a, Fam193b, Fam199x, Fam204a, Fam20b, Fam216a, Fam219a, Fam219b, Fam220a, Fam221a, Fam221b, Fam222a, Fam222b, Fam227a, Fam227b, Fam228b, Fam229b, Fam234a, Fam234b, Fam241a, Fam32a,
Fam3a, Fam3c, Fam43a, Fam50a, Fam53a, Fam53b, Fam53c, Fam72a, Fam76a, Fam76b, Fam78a, Fam78b, Fam89b, Fam8a1, Fam90a1b, Fam91a1, Fam98a, Fam98b, Fam98c, Fan1, Fanca, Fancb, Fancc, Fancd2, Fance,
Fancf, Fancg, Fanci, Fancl, Fancm, Fank1, Far1, Farp2, Fars2, Farsa, Farsb, Fas, Fasn, Fastk, Fastkd1, Fastkd2, Fastkd3, Fastkd5, Fau, Faxc, Fbf1, Fbh1, Fbl, Fbp2, Fbrsl1,
Fbxl12, Fbxl13, Fbxl14, Fbxl16, Fbxl17, Fbxl18, Fbxl19, Fbxl20, Fbxl21, Fbxl3, Fbxl4, Fbxl5, Fbxl6, Fbxl8, Fbxl9, Fbxo10, Fbxo11, Fbxo17, Fbxo2, Fbxo21, Fbxo22, Fbxo24, Fbxo25, Fbxo28, Fbxo3,
Fbxo30, Fbxo31, Fbxo32, Fbxo33, Fbxo34, Fbxo36, Fbxo38, Fbxo42, Fbxo44, Fbxo45, Fbxo46, Fbxo47, Fbxo48, Fbxo5, Fbxo6, Fbxo7, Fbxo8, Fbxo9, Fbxw11, Fbxw17, Fbxw2, Fbxw4, Fbxw5, Fbxw7, Fbxw8,
Fbxw9, Fcf1, Fcgr1, Fcgr2b, Fcho1, Fcho2, Fchsd1, Fchsd2, Fcmr, Fcor, Fcrl1, Fcrl5, Fcsk, Fdft1, Fdps, Fdx1, Fdx2, Fdxacb1, Fdxr, Fech, Fem1a, Fem1b, Fem1c, Fen1, Fer1l4,
Fermt1, Fermt3, Ferry3, Fetub, Fez2, Fgd2, Fgd3, Fgd5, Fgd6, Fgf13, Fgf18, Fgf9, Fgfr1op2, Fgfrl1, Fggy, Fgl2, Fgr, Fh1, Fhip1b, Fhip2a, Fhip2b, Fhl4, Fhod1, Fibp, Ficd,
Fig4, Fignl1, Filip1, Fimp1, Fip1l1, Fis1, Fitm2, Fiz1, Fjx1, Fkbp15, Fkbp1a, Fkbp1b, Fkbp2, Fkbp3, Fkbp4, Fkbp5, Fkbp7, Fkbp8, Fkbpl, Fkrp, Fktn, Flad1, Flcn, Fli1, Flii,
Flna, Flnb, Flot1, Flrt1, Flt3, Flt3l, Flvcr1, Flywch1, Fmc1, Fmnl1, Fmnl3, Fmo5, Fmr1, Fn3k, Fn3krp, Fnbp1, Fnbp4, Fndc11, Fndc3a, Fnip1, Fnta, Fntb, Focad, Fos, Fosb,
Fosl1, Fosl2, Foxa1, Foxa3, Foxc1, Foxd2, Foxj1, Foxj2, Foxj3, Foxk1, Foxk2, Foxm1, Foxn2, Foxn3, Foxo1, Foxo3, Foxo4, Foxo6, Foxp1, Foxp4, Foxred1, Foxred2, Foxs1, Fpgs, Fpgt,
Fra10ac1, Frat2, Frg1, Frg2f1, Frmd4a, Frmd4b, Frmd5, Frmd6, Frmd8, Frs2, Frs3, Fry, Fryl, Fsip1, Fstl1, Fstl3, Fth1, Ftl1, Fto, Ftsj3, Fubp1, Fubp3, Fuca1, Fuca2, Fundc1,
Fundc2, Fuom, Furin, Fus, Fut10, Fut7, Fut8, Fuz, Fv1, Fxr1, Fxr2, Fxyd5, Fyco1, Fyn, Fyttd1, Fzd2, Fzd4, Fzd7, Fzd9, Fzr1, G3bp1, G3bp2, G6pc3, G6pdx, Gaa,
Gab1, Gab2, Gab3, Gabarap, Gabarapl1, Gabarapl2, Gabbr1, Gabpa, Gabpb1, Gabpb2, Gad1, Gadd45a, Gadd45b, Gadd45g, Gak, Gale, Galk1, Galk2, Galns, Galnt1, Galnt10, Galnt11, Galnt2, Galnt3, Galnt4,
Galnt7, Galt, Gamt, Gan, Ganab, Ganc, Gapdh, Gapvd1, Gar1, Garin1a, Garin5a, Garnl3, Garre1, Gars1, Gart, Gas2, Gas2l1, Gas2l3, Gas7, Gata3, Gatad1, Gatad2a, Gatad2b, Gatb, Gatc,
Gatd1, Gatd3a, Gba1, Gba2, Gbe1, Gbf1, Gbp11, Gbp2, Gbp4, Gbp5, Gbp6, Gbp7, Gbp8, Gbp9, Gca, Gcc1, Gcc2, Gcdh, Gcfc2, Gch1, Gclc, Gclm, Gcn1, Gcnt1, Gcsh,
Gda, Gdap2, Gde1, Gdf1, Gdf5, Gdf9, Gdi1, Gdi2, Gdpd1, Gdpd5, Gdpgp1, Gem, Gemin2, Gemin4, Gemin5, Gemin6, Gemin7, Gemin8, Gen1, Get1, Get3, Get4, Gfap, Gfer, Gfi1b,
Gfm1, Gfm2, Gfod1, Gfod2, Gfpt1, Gfra1, Gfra2, Gfus, Gga1, Gga2, Gga3, Ggact, Ggct, Ggcx, Ggh, Ggn, Ggnbp1, Ggnbp2, Ggps1, Ggt7, Ggta1, Gh, Ghdc, Ghitm, Ghr,
Gid4, Gid8, Gigyf2, Gimap1, Gimap4, Gimap5, Gimap6, Gimap7, Gimap8, Gimap9, Gin1, Ginm1, Gins1, Gins2, Gins3, Gins4, Gipc1, Git1, Git2, Gja1, Gja4, Gjc2, Gk, Gk5, Gla,
Glb1, Glb1l, Glcci1, Glce, Gle1, Glg1, Gli1, Glipr1, Glipr2, Glis2, Glmn, Glmp, Glo1, Glod4, Glra1, Glrx, Glrx2, Glrx3, Glrx5, Gls, Gls2, Glt6d2, Glt8d1, Gltp, Glud1,
Glul, Glyr1, Gm10032, Gm10190, Gm10300, Gm10382, Gm10384, Gm10392, Gm10549, Gm10642, Gm10643, Gm10644, Gm10699, Gm10717, Gm10762, Gm10778, Gm10840, Gm10941, Gm10964, Gm11175, Gm11444, Gm12185, Gm12258, Gm14137, Gm16181,
Gm16253, Gm17324, Gm19684, Gm20390, Gm20403, Gm20422, Gm20431, Gm20449, Gm20458, Gm20503, Gm20517, Gm20518, Gm20661, Gm20695, Gm20696, Gm20708, Gm20715, Gm21969, Gm21974, Gm21981, Gm21985, Gm21992, Gm266, Gm26920, Gm26938,
Gm26965, Gm27021, Gm27029, Gm28036, Gm28041, Gm28042, Gm28043, Gm28044, Gm28047, Gm28051, Gm28053, Gm28557, Gm28778, Gm29394, Gm29427, Gm29609, Gm2a, Gm3336, Gm3604, Gm3625, Gm37988, Gm42688, Gm42791, Gm42878, Gm42957,
Gm43302, Gm43552, Gm43738, Gm4924, Gm49342, Gm49486, Gm5111, Gm5113, Gm5141, Gm5148, Gm527, Gm5431, Gm5447, Gm5464, Gm5475, Gm5617, Gm6034, Gm6658, Gm7008, Gm8113, Gm8369, Gm9776, Gm9903, Gm9936, Gm9958
